salmonellosis
Rattus norvegicus, Alliance of Genome Resources disease annotations

A primary bacterial infectious disease caused by the bacteria of the genus Salmonella. It has symptoms diarrhea, fever, vomiting, and abdominal cramps 12 to 72 hours after infection. In most cases, the illness lasts four to seven days, and most people recover without treatment.

Identifier: DOID:0060859
Synonyms: salmonella infection; salmonella infections
Parent terms: is a primary bacterial infectious disease; is a Enterobacteriaceae Infections
Child terms with annotated genes: typhoid fever (7)
Evidence codes: IEA electronic annotation; IEP expression pattern

Associated genes (2):
- Il12b (interleukin 12B): implicated via orthology, IEA based on IL12B (Hsa)
- Tlr5 (toll-like receptor 5): marker, IEP PMID:20529359

Further genes annotated to more specific terms (7):
- Cftr (CF transmembrane conductance regulator)
- Lta (lymphotoxin alpha)
- RT1-B (RT1 class II, locus B)
- RT1-Bb (RT1 class II, locus Bb)
- RT1-Db1 (RT1 class II, locus Db1)
- RT1-Db2 (RT1 class II, locus Db2)
- Tnf (tumor necrosis factor)
